Organism: Homo sapiens
Source: Gene Ontology annotations
Aspect: biological process
Evidence codes: IDA direct assay; IEA electronic annotation; TAS traceable author statement

Genes annotated directly (4):
- FURIN (furin, paired basic amino acid cleaving enzyme): involved in, TAS
- APOC1 (apolipoprotein C1): involved in, IDA PMID:10978346
- PCSK5 (proprotein convertase subtilisin/kexin type 5): involved in, TAS; IEA
- PCSK6 (proprotein convertase subtilisin/kexin type 6): involved in, TAS; IEA

Further genes annotated to more specific terms (30):
APOE, MPO, LIPG, PLA2G10, PNLIPRP3, APOA1, SCARB1, PNLIP, PLA2G3, PLTP, AGT, PLA2G2A, APOC2, LPL, ABCG1, PNLIPRP2, PNLIPRP1, PLA2G5, APOM, APOC3, LIPC, APOA4, PLA2G7, CETP, AGTR1,
ABCA5, APOB, APOA2, APOH, LCAT

GO term: plasma lipoprotein particle remodeling
The acquisition, loss or modification of a protein or lipid within a plasma lipoprotein particle, including the hydrolysis of triglyceride by hepatic lipase, with the subsequent loss of free fatty acid, and the esterification of cholesterol by phosphatidylcholine-sterol O-acyltransferase (lecithin cholesterol acyltransferase; LCAT).
Identifier: GO:0034369
Synonyms: plasma lipoprotein particle remodelling
Parent terms: is a protein-lipid complex remodeling; is a plasma lipoprotein particle organization; part of regulation of plasma lipoprotein particle levels
Child terms with annotated genes: triglyceride-rich lipoprotein particle remodeling (9); low-density lipoprotein particle remodeling (14); high-density lipoprotein particle remodeling (21); plasma lipoprotein particle oxidation (1)
